Gene set: TG(20:3(5Z,8Z,11Z)/18:2(9Z,12Z)/20:3n6)
Species: Homo sapiens
Database: Harmonizome dataset HMDB Metabolites of Enzymes
Link: http://www.hmdb.ca/metabolites/HMDB51145
Set type: metabolite
Association: protein-metabolite associations by manual literature curation
Measurement: association by literature curation

Genes (34):
- LIPA (lipase A, lysosomal acid type)
- PNLIP (pancreatic lipase)
- APOC3 (apolipoprotein C3)
- APOE (apolipoprotein E)
- LPL (lipoprotein lipase)
- PNPLA4 (patatin like domain 4, phospholipase and triacylglycerol lipase)
- DGAT2 (diacylglycerol O-acyltransferase 2)
- MGLL (monoglyceride lipase)
- APOB (apolipoprotein B)
- LIPC (lipase C, hepatic type)
- APOA1 (apolipoprotein A1)
- DGAT1 (diacylglycerol O-acyltransferase 1)
- CEL (carboxyl ester lipase)
- APOA5 (apolipoprotein A5)
- MOGAT2 (monoacylglycerol O-acyltransferase 2)
- CD36 (CD36 molecule (CD36 blood group))
- PNLIPRP1 (pancreatic lipase related protein 1)
- PLB1 (phospholipase B1)
- LIPE (lipase E, hormone sensitive type)
- PNPLA3 (patatin like domain 3, 1-acylglycerol-3-phosphate O-acyltransferase)
- CPT1B (carnitine palmitoyltransferase 1B)
- CES1 (carboxylesterase 1)
- LIPF (lipase F, gastric type)
- APOA4 (apolipoprotein A4)
- LIPG (lipase G, endothelial type)
- CPT1A (carnitine palmitoyltransferase 1A)
- CPT2 (carnitine palmitoyltransferase 2)
- SLC27A1 (solute carrier family 27 member 1)
- PNLIPRP2 (pancreatic lipase related protein 2 (gene/pseudogene))
- CETP (cholesteryl ester transfer protein)
- MOGAT3 (monoacylglycerol O-acyltransferase 3)
- MTTP (microsomal triglyceride transfer protein)
- MOGAT1 (monoacylglycerol O-acyltransferase 1)
- P4HB (prolyl 4-hydroxylase subunit beta)
